Transcription factor: RUNX3 (RUNX family transcription factor 3)
Species: Homo sapiens
Database: ChEA3 tissue library, brain
Content: genes co-expressed with the factor in samples of this tissue

Co-expressed genes (300):
KLLN, BTN3A2, WASF2, PAQR5, SFN, LAMB3, C19orf33, ZNF302, RP11-703I16.3, KRT8P18, TMEM238, ITGAX, KRT7, NKX2-8, GPRC5A, RHOF, PLEKHA3, AREG, MST1R, DAW1, MT1B, VN1R8P, PRR9, CTD-2062F14.2, MYEOV,
KRT80, PLEKHG4, RP1-69B13.2, NANOGP2, AC005559.3, RPS6KA6, SAXO1, LRRC52, NABP1, RP11-208C17.4, CHST5, MUC2, MRPL50P1, RPL7AP61, GJB3, LCMT2, RP11-747H12.4, PDGFA, RHOD, PRB4, BLTP3A, RP11-536C10.14, GAL, BROX, KRTAP2-3,
TNFSF13B, DOK2, TRNP1, SPG7, LY6K, AC002429.5, BHLHA15, AQP10, PPP1R3A, OR2AT1P, GJD3, RCC2P1, EVPL, CICP13, XAGE1A, DPP9, GAGE2E, IRAK1, ICAM1, AMFR, CDKN2A, AC067940.1, SP100, ECM1P2, MISP,
AC115115.4, RP13-1032I1.10, MLNR, DPPA4, SACK1H, KRT18P28, HOXC11, FFAR2, MS4A2, MYO1C, KCNJ15, RP11-147B8.1, EMX2, PRAME, RP5-964H19.2, RPL23AP48, C11orf86, PITX1, CT476828.21, CT476828.5, PPAN-P2RY11, PRRG3, TAGLN2, SPATA31D2P, ITPR3,
FOXB2, HSPA4, RP11-113I24.1, SBNO2, SEMA4B, AC073055.2, ANKRD20A7P, KCNJ2, TGM2, CTAGE8, ZNF414, CDA, S100A16, GBP1P1, RP11-195B21.3, PKP3, MT1E, ACTB, PKM, G6PD, CAVIN1, CNNM2, P2RY2, DNMT3A, CST6,
SULT1A1, BCL9L, MCIDAS, SQOR, OSMR, RAB12, HNRNPA1P54, COL6A4P1, TXNRD1, SLC28A3, PCDHGA10, FLII, IRF2BPL, NCALD, RXFP4, CTB-102L5.4, RNF150, FOXE1, SENP3-EIF4A1, XXBAC-BPG246D15.9, CFAP251, CDHR5, PRKAA1, AC006509.7, TOR4A,
PTGIR, EHBP1L1, CDCP1, GPR85, ARHGEF5, EFHD2, SHC1, OR7E163P, ARPC1B, MICB, PLPP2, HLA-DQA1, FEM1A, SCAND2P, STXBP2, CBLC, TNFAIP2, SLC4A2, RP11-38O23.4, QSOX1, HM190170.1, DEPDC1B, PYGL, PFN1, PWP2,
CD47, NPLOC4, MTND6P15, SLC25A48, RP11-72K17.2, KRT16P2, BNC1, DHRS9, GCM1, FGFBP1, VARS1, PXN, LRRC37A, AC005014.5, PGBD4, USP8, BAP1, NFKB2, ITGA3, SLCO1B3, XAGE1B, HES7, KRT77, PABPN1L, NEUROD2,
NIBAN2, SSH1, DCUN1D3, CDC42SE1, ABCC3, LRRC69, GMFB, PPM1N, ANKRD2, ZBTB45P2, HCG4P7, GIPC1, RAVER1, LAMC2, GKN2, CYP3A5, SHOX, AL022578.1, NPM1P40, CXCL14, UPP1, PCDHB17P, MYO10, CTC1, SLC7A5,
SAG, NAMPTP2, TAP2, ADGRG6, PTPN14, EIF5A, EMP2, TICAM1, BCDIN3D, DLX4, SRXN1, TACSTD2, STAT6, ASPH, RP3-455H14.1, RP11-354K4.1, SLC25A37, SDC1, C1orf116, NMD3, PHC3, IL24, PRDX3, MTHFD2P1, DENND2D,
PIEZO1, RP11-443P15.2, CADM1, ALDOA, HS3ST1, PLAU, TRIM72, HOXC10, HNF1B, LAMA3, AC104451.2, HBEGF, PVR, KCNJ3, RPS6KA4, MARVELD2, NKX2-4, ADAM15, B4GALT1, CAV2, FOXP1, OSGIN1, RP11-346E8.1, DMKN, SLC16A3,
B3GNT3, LA16C-60G3.8, C10orf62, VDAC1P8, BTN1A1, DNASE2B, STAG2, TMC5, FOSL1, SLC4A1, MTR, KIFC3, CTSZ, RP1-34L19.1, AC008686.1, CDKL1, PMS2P2, AP1M1, NCLN, MAP3K14, RP11-20I23.3, ACTN4, PLP2, GMPS, AC138517.6
